pigment dispersion syndrome
Xenopus tropicalis, Alliance of Genome Resources disease annotations

An eye disease characterized by slit-like depigmented areas of the iris with up to 50% of patients going on to develop glaucoma.

Identifier: DOID:0060680
Synonyms: glaucoma-related pigment dispersion syndrome; GPDS1; PDS; pigment-dispersion type glaucoma
Parent terms: is a open-angle glaucoma; is a syndrome
Evidence codes: IEA electronic annotation

Associated genes (2):
- col18a1 (collagen type XVIII alpha 1): implicated via orthology, IEA based on Col18a1 (Mmu)
- gpnmb (glycoprotein nmb): implicated via orthology, IEA based on Gpnmb (Mmu)
